Organism: Homo sapiens
Source: Enrichr library Rare Diseases GeneRIF ARCHS4 Predictions
Set type: genes associated with a disease
Resource: https://www.ncbi.nlm.nih.gov/gene/about-generif

Genes (200):
ABTB1, AC018755.18, ACSL1, ADA2, ADAM8, ADCY7, ADGRE2, ADGRE5, ALOX5, AOAH, AP5B1, APOBEC3A, APOBR, AQP9, ARAP1, ARHGAP27, ARHGAP30, ARHGAP45, ARRB2, BCL3, BCL6, C3AR1, C5AR1, CCR1, CCR5,
CD14, CD300E, CD300LB, CD4, CD68, CEBPB, CFP, CHST11, CHST15, CLEC4E, CLEC7A, CSF1R, CSF2RB, CTSS, CTSZ, CXCL16, CYBB, CYTH1, CYTH4, DDX60L, DOK3, EFHD2, EHBP1L1, EHD1, ELF4,
ELL, EMILIN2, FCGR2C, FCGRT, FGR, FMNL1, FOSL2, FPR1, FPR2, GBP2, GLT1D1, GMIP, GNAI2, GPR84, GPSM3, GRK2, GRN, HCK, HCLS1, HELZ2, HK3, HLA-A, HLA-B, HLA-E, IFI30,
IFNGR2, IGF2R, IL10RA, IL17RA, IL6R, IRF1, ITGAM, ITGAX, KDM6B, LAPTM5, LCP1, LCP2, LGALS9, LILRA1, LILRA6, LILRB1, LILRB2, LILRB3, LILRB4, LIPN, LITAF, LRP10, LRRC25, LYN, MAN2B1,
MAP3K3, MAPKAPK2, MCL1, MGAT1, MPEG1, MX2, MXD1, MYO1F, MYO1G, MYO9B, N4BP1, NADK, NAMPT, NBEAL2, NCF1, NCF1B, NCF1C, NCF2, NFAM1, NFKB1, NFKB2, NINJ1, NLRC4, NLRC5, NOD2,
NPL, OGFR, OSCAR, PARP10, PFKFB3, PIK3AP1, PIK3R5, PILRA, PLAUR, PLCB2, PLEKHO1, PLEKHO2, PPM1M, PPP1R18, PRKCD, PSAP, PTAFR, PTPRE, PTPRJ, RAPGEF1, RASSF5, RELB, RELT, RHOG, RIN3,
RNF149, RNF19B, RPS6KA1, SBNO2, SECTM1, SH3BP1, SIGLEC14, SIGLEC5, SIGLEC9, SIRPA, SIRPB1, SIRPB2, SLC15A3, SLC43A2, SMAP2, SPI1, SQOR, STAT6, STK40, STX11, STXBP2, SUSD6, TAP1, TBXAS1, TCIRG1,
TEP1, THEMIS2, TLN1, TLR2, TLR8, TMEM127, TNFAIP2, TNFRSF14, TNFRSF1B, TNIP1, TOM1, TREM1, TREML4, TRIM25, TYK2, TYMP, TYROBP, UNC93B1, VASP, VAV1, VSIR, WAS, WIPF1, ZC3H12A, ZDHHC18

Gene list: Miller Fisher syndrome
